# ZNF768 (zinc finger protein 768)

Organism: Homo sapiens
Source: ChEA3 tissue library, cervix
Content: genes co-expressed with the factor in samples of this tissue

Co-expressed genes (300):
ELK1, NFKBIL1, ZNF865, ZNF358, SAMD10, SAMD1, RNF208, ZNF653, TCF3, RAB40C, SETD1A, UBQLN4, MCRIP2P1, MEN1, GARIN5A, SSTR5, FBXL16, RP11-5A19.5, PRR14, PRKAR1B, ZNF579, EMD, B4GALT2, CDC37, PYCR1,
SPINDOC, NR1H2, AC112497.1, PIERCE1, B4GALT7, GNMT, BORCS8-MEF2B, BTBD2, EEF2, TSC22D4, ZBTB12, SF3A2, WBP1LP2, SERPINF2, TEAD4, CCDC86, DMTN, ARID3C, GDI1, LRRC61, FKBP8, CDC34, RAB11B, MPG, ZNF784,
RP13-128O4.3, RTL8A, PEMT, SGTA, EEFSEC, FARSA, PRKCSH, HSPBP1, UBL4A, ZNRF2P1, GIT1, YIPF2, C1QL1, ANKRD24, ZNF524, MED25, SEZ6L2, ATP5MF-PTCD1, RUSF1, OTUD5, ARRDC2, RNF44, CPTP, PPDPF, DNAAF5,
THAP4, TAB1, HSD17B1P1, FBRSL1, INTS15, TTC9B, WIZ, RRAS, NOL3, CHERP, TMUB1, AC005077.14, ZNF777, ZYX, ZNF672, FHL3, ARAF, FCHO1, CCDC124, BBLN, RAD23A, NR2F6, ZDHHC9, MAP1S, SCAF1,
CAPNS1, ORAI1, PCGF2, PRPF19, RAVER1, ZNF385A, ZG16B, VPS37C, MATK, CRTC2, SH2B2, PLP2, PIGT, CAMSAP3, LHPP, UBQLN4P1, RRP9, CMTM1, RNF187, EXOSC5, LY6K, NLRX1, FOXF2, ATXN2L, AC006011.4,
LRP5, POMGNT2, NOC4L, ZNF48, ELF4, U2AF2, ECE2, ACD, FLOT2, PHETA1, ALDOA, ATN1, DOHH, DDX54, PRR12, MBD6, ATF5, REPIN1, ABCD1, AGPAT2, SCAMP2, INO80E, SOX12, SLC19A1, MRPL28,
UBL7, HYAL3, TRIR, CARM1, MEF2B, RARA, CTU1, POLR2E, BCKDK, ZIC2, RPRML, HMG20B, RP11-565P22.6, CCDC102A, SRM, MIF, CTDNEP1, FOXC1, CDR2L, SIX2, MSLNL, PPAN-P2RY11, PRKCG, SYVN1, PTPN23,
IMPDH1, TMCC2, BMP6, KRTAP5-1, EVPLL, MAP3K10, AC068134.10, PAGR1, DOK4, ANKRD34A, RNF40, ZNF837, CCNO, SYDE1, WIPI2, DLX4, RPS2P5, VEGFB, MSLN, PREB, FXYD5, PPP6R1, GORASP1, PEX14, SLC25A6,
RPL18, ITPKA, B4GALT3, FOLR1, AGPAT1, POLD2, ENDOG, SLC41A1, SAC3D1, SPR, NPRL3, RPS2, CSNK1G2, CDC42EP1, TCAP, KCTD15, KCND1, RASGEF1C, C11orf24, AC005943.2, AGAP3, GATA2, UBTF, PPME1, PCBD1,
RPP25, R3HDM4, TLE5, CDK16, NCLN, RELA, PFN1, ARL8A, C10orf90, PLD3, KIAA2013, PRSS21, MRPL4, MESP1, ZMIZ2, SPATC1L, PAQR4, SPACDR, AKT1S1, APEX2, HOXC10, KLK1, C13orf42, UBE2M, JOSD2,
TAF6, OSBP2, PGLS, RNF220, EIF3G, INO80B, HOXC13, CYBA, CDK5R2, COPE, EIF3B, CLDN9, TNFRSF1A, PRICKLE3, ZNF580, FSCN1, TFE3, TMEM214, MAPKAPK3, SH3BP5L, SCAMP3, PPP4C, FBXL14, RPS11, TMEM109,
TRIP10, ALG3, IFITM10, SIN3B, DAP, TNRC18P2, BAG6, TLCD3A, DDA1, USP21, MMP23B, CRIP1, ZNF628, FURIN, BCL7B, RP11-156P1.2, TESK1, SORBS3, IZUMO4, AC004057.1, TSR3, PSMD3, SCAND1, KLF16, MAP2K7
